# PMC10119310-41598 2023 33059 MOESM4 ESM.xlsx-KEGG-geneset-MAPK11 MAPK11

Organism: Homo sapiens
Source: Enrichr library Rummagene kinases
Set type: gene sets mined from supplementary tables of open-access papers
Resource: https://rummagene.com/

Genes (92):
YWHAZ, MYBPC3, SEMA3C, TXNRD2, NLRP3, UGT2B10, UGT2B28, PDCD6IP, GSK3B, MYLK, RPS3, GSTK1, ATP6V1C1, FABP6, DHRS4L2, GP6, PTGDS, IFNB1, DLD, TRAF2, SGCA, ARSA, AK5, RELA, PIK3CB,
IL1B, PRKCA, PXN, COX6A1, CDKN1B, ITGA8, PAPOLB, IRAK2, ADCY2, UGT2B7, PIP4K2A, ITGB8, BMP5, CCND3, CAMK2A, MYH4, IL6, ZYX, DHRS4L1, CD7, BCL2L1, PRKCE, FGF2, BTK, TJP1,
SLC18A2, PLCB1, UGT2B4, SH2B2, CDC20, NTSR2, TGFB1, C1QA, ADAM10, RBX1, UGT2B17, UGT2B15, CDK4, CDC42, TNF, ADIPOQ, PLG, RAP1B, DHRS4, PAK1, CALM3, NF1, RAP1BL, TAP2, TUBAL3,
UGT2B11, FYN, TGFBR1, RASGRP1, PEX2, COXFA4L2, NFKB2, CYP1A2, PRPF18, GNPAT, FAS, FZD2, PDGFA, ADCY7, MAPK12, PPP2CB, DNAH1

Study: PMC10119310
